Organism: Mus musculus
Source: MSigDB 2026.2.Mm, WikiPathways

Members (9):
- Apoe (apolipoprotein E)
- Irak1 (interleukin-1 receptor-associated kinase 1)
- Mir146 (microRNA 146)
- Nfkb2 (nuclear factor of kappa light polypeptide gene enhancer in B cells 2, p49/p100)
- Rela (Rela proto-oncogene, NFKB subunit)
- Spi1 (Spi-1 proto-oncogene)
- Tlr2 (toll-like receptor 2)
- Tlr4 (toll-like receptor 4)
- Traf6 (TNF receptor-associated factor 6)

Gene set: WP_APOE_AND_MIR_146_IN_INFLAMMATION_AND_ATHEROSCLEROSIS
ApoE and miR 146 in inflammation and atherosclerosis
Exact source: WP3592
